Organism: Homo sapiens
Source: ChEA3 tissue library, pancreas
Content: genes co-expressed with the factor in samples of this tissue

Co-expressed genes (300):
CCT6A, TCP1, PRMT3, PNO1, NPM1, FBXO45, RPF2, CCT4, HSPD1, TSR1, USP39, VTA1, TBCE, DKC1, NCBP2, LYPLA1, PPAT, PSMD11, NOLC1, WDR75, WDCP, IMMT, RFC4, UTP18, UTP15,
SPDL1, NAA50, AIFM1, ZFP69B, CEP20, RGS20, FXR1, SYNCRIP, HAT1, C5orf22, VPS26A, GMPS, YWHAQ, CDK7, DCAF13, KPNA4, BCCIP, FBXO5, IPO11, GLA, DDX21, ACTL6A, CCT5, TFAM, CBX3,
SMS, LIN9, RTN4IP1, ERCC6L, FARSB, MSH2, DHX33, GARS1, NOP58, UBA2, ABCE1, PCOLCE2, RUMY4, LTV1, GLRX3, DBF4, SMNDC1, BZW2, PRAME, PAK1IP1, ATIC, DUXAP8, OLA1, PTGES3, MELK,
IPO7, RPA1, POC5, NEDD1, FIGNL1, COQ2, VDAC1, TOPBP1, ECT2, GLO1, BUB3, DEPDC1, MTHFD2, HSP90AB1, MRPS35, NIFK, ANP32E, RUMY2, NOL10, ECHDC1, BFSP1, RRM2, BIRC5, TAF1B, MYOT,
ORC3, DDIAS, INTS13, POLR2D, RAD18, SSB, NCEH1, ZNHIT6, KNSTRN, BUB1, WDR53, DESI2, MTERF3, ADORA2B, RNF182, NUDT11, TRMT6, AC069282.6, CCZ1, CHCHD3, HENMT1, CCT2, CENPH, ARSK, NDC80,
IARS2, NOC3L, CEP55, UBE2G1, OIP5, ATP1B3, CYCS, RP11-562I5.1, CIP2A, EIF5A2, C1QBP, MIX23, NDC1, POLE3, RAN, MRPL3, KRR1, SUPV3L1, HUS1, ARMC1, NKRF, C4orf46, CENPN, PDCD2, LYAR,
USP14, PWP1, CEP57L1, C5orf34, RIOK1, DCUN1D5, ALG8, KPNA2, RUVBL1, RUMY1, ZFP69, MT1A, ZNF239, MAP3K7, MTRR, POLR1E, CPSF3, ZNF569, MTIF2, CDC7, MCMBP, ERI2, TTK, KATNA1, RYK,
ZMYM1, ARHGAP11A, EIF2S1, PARPBP, VBP1, PMS2P10, EIF3EP1, EIF3M, ZWILCH, GTF2H2C_2, PALB2, CENPA, RRN3, EIF3J, MCTS2, ZNF878, TRIP13, GEMIN8P4, NUP88, CENPI, HSF2BP, PPIA, TYMS, OSTCP1, MYBL1,
RINT1, CABYR, CDCA7, MTFR2, AIRIM, KIF23, EBNA1BP2, UCHL5, CCNB1, NUDCD1, MTFR1, SEPTIN10, UTP14A, ABRAXAS2, CSTF2, SGO2, HNRNPA2B1, ABCB7, HJURP, RPE, ETF1, TPX2, METTL4, RP11-564D11.3, STOML2,
NOL11, GTF2E1, HESX1, PRDX1, ALG6, MRPL15, PPIH, GEMIN5, PIMREG, G2E3, AURKA, PRKAG2, LRPPRC, SHCBP1, BRIX1, NSUN2, DLAT, C10orf88, PAK2, RBM24, DENR, NIF3L1, CCT8, MARS2, UTP6,
NEMP1, DSN1, OAT, PDCD2L, MRPS10, METAP2, PUS7, SLC35F2, CNOT9, GTPBP4, GPN1, RPP40, RPAP3, FAM216A, CDK1, TAF5, PSMD14, SCML2, DSCC1, USP1, DDX47, FKBP1A, CKAP2, BUB1B, DLX1,
NUP37, LAS1L, SLBP, KIF4A, TIMM8A, SPDYE17, ZC3HC1, HPRT1, CTNNAL1, AL022067.1, XRN2, GTF2H1, PABIR2, SLC25A1P5, RAD54B, CTPS1, MAD2L1, ATP5F1B, ANLN, CENPL, OTUD6B, BTF3, MREG, PRPS1, ELOVL5

Transcription factor: ZNF354A (zinc finger protein 354A)
